Organism: Homo sapiens
Source: Harmonizome dataset Allen Brain Atlas Prenatal Human Brain Tissue Gene Expression Profiles
Set type: tissue
Association: gene-tissue associations by differential expression of gene across tissues
Measurement: gene expression by microarray

High expression (1636):
ATP6V1G2, GJD4, TMEM130, PNPLA6, NDUFC1, PGAM4, PIANP, DES, U2AF1L4, EPB41L1, DRAP1, LOC644172, BABAM2, TTC7B, SPATC1L, FRMPD1, RTL8C, TUBG1, COPS7A, PTH2, GBX2, CRIPAK, HABP2, OC90, VAC14,
PCSK1N, LGALS9B, THAP8, C17orf67, FAM156A, PLK5, ARHGAP36, UBALD1, CCDC92, ABCF3, GNAS, SRPRA, SIRT3, ARVCF, LOC728392, PALM2AKAP2, EPHA10, MAPK8IP1, ATP6AP1, SMG7, MGAT3, TSPOAP1, HBEGF, RNF208, NOP56,
LOC388882, KRABD3, IGSF1, LOC79160, OR8G1, CFAP410, PRR4, ACTL7B, MALL, SHOX, ZSWIM9, TCEAL6, ASIC1, CGREF1, CBLN2, PLD3, SLC4A3, PPDPF, TCEAL3, NMT1, TSPYL2, DHRS11, TJP3, C2CD2L, SPECC1L,
DDIT3, KCTD17, GRIN1, HPCAL1, SPDYE3, ADGRL1, DENND1A, HLA-DQA2, OR2D2, SHOX2, BASP1, NDUFB8, ZC3H12A, PEX39, SMURF1, TUSC1, SHFL, RFPL4A, PARP3, PTPN18, CES2, CNP, TRMU, RHBDD3, CDHR2,
POLR1G, PRXL2B, HAS1, TELO2, CASK, MEGF8, LRRC37A3, DEFA5, YJEFN3, S100A7, CLTB, P4HTM, VSNL1, SYP, RTL10, NFE2L1, PHPT1, NOMO1, ADGRA1, SPTAN1, SCG2, ACAD9, APMAP, LINC01061, CLDN17,
GRIN3B, CABLES2, RTL5, CSRP3, L3MBTL1, LINC00593, USB1, ANKRD20A9P, PAXIP1-DT, EVL, USH1G, GSK3A, HLA-DQA1, BSG, SYT3, TFPT, RFNG, RPL23AP64, AP3D1, PHF24, MFF, PLOD1, RILPL1, DDA1, SLC7A9,
CYP4F11, MIF, NOMO2, FDX2, TSSK2, CYP27B1, SCAMP4, MMAB, C1QTNF12, GARRE1, ORAI2, SHISA4, STUB1, PRR12, WIPI2, NCDN, COX8A, SLC12A5, LOC730234, PIGZ, TRIM66, STMN3, ATP1B2, METTL26, SNU13,
INSYN1, TMEM59L, APLP2, CALY, LRPAP1, FLYWCH2, LOC100128775, CITED4, NRDE2, MAFG, DZIP1, PACSIN1, TENM1, PPFIA3, CACNG8, TRO, NDUFC2, PODNL1, RHBDD2, CACNG2, DTX4, ZSWIM1, NLGN2, DDX51, PKM,
TMEM222, KIF5A, PNMA3, ABCC8, SERGEF, PGAM1, SLC22A17, PCDHB6, SLC26A11, LCE1B, SMIM10L2B, CLSTN1, ABHD11, NMB, ANKRD54, ASMTL, POLR2E, TM9SF4, WNT2, INPP5J, UBAP2L, RTN3, LINC01346, FAM90A12, BRSK1,
THY1, CD6, DNAH1, TNP2, CD5, TIPE1, TNFSF9, PCBD1, WBP2, NXPE2, GAP43, STEAP3, PNMA5, YBX2, ESYT3, KCNC1, CUEDC1, LOC613038, NDUFV3, STAB2, ASB12, CCDC106, PTPRN, ALG3, MZT2B,
DNPEP, EID2B, LINC01001, TBC1D9B, TESK1, ASCL4, ECHS1, FGFR3, CNTN2, KLK1, ATG4B, AGXT2, TMEM53, CALB2, KLHL12, AMIGO3, NUP210L, TMEM8B, NIBAN1, DPAGT1, B3GNT1, AIPL1, TRAPPC2L, CASP9, SYT12,
LAMTOR2, SCARF2, RNF112, UBE2MP1, IL5, MMP9, PRRT1, GPC5, ATG9B, DNAJB12, PASD1, ZDHHC7, PDXK, SLC25A23, HNF1B, LOC150776, TMEM52, SLC22A16, RRAD, CLEC11A, GLG1, TUBB4B, TSGA10IP, BICDL1, GNG3,
HMOX2, MANBAL, LHX2, ZNF653, PIN1, ATXN2, HECA, C19orf73, OR2M7, CALCA, FIRRE, PDE3A, CHST5, DCANP1, WNT6, MAP2K1, COX7B2, ARHGEF4, RITA1, CICP22, TM4SF4, OR2D3, HSPBP1, AP3S2, FAIM2,
SLC25A41, TNFRSF21, IL10RA, SURF6, ZNF512B, CHMP6, KIRREL3, NALF2, ERICH3, PEBP1, PLSCR5, PGAM1P5, DIO3, CLECL1, LOC644662, RNF220, MS4A1, ABLIM2, TLCD3B, RAVER1, ALDOA, UBAP1L, TUBG2, MCF2L-AS1, CLEC1A,
LMTK1, KPNA6, S1PR2, SLC9A8, TOM1L2, RRP36, SYCE1L, LOC283788, TRPM2, CIMIP2A, GGA3, CPAMD8, LPO, PDRG1, CARD18, IGLL3P, ASPHD1, POMGNT1, POLR3H, TEX38, SPRN, LILRB3, SFRP5, ASH1L-AS1, UBE2D4,
FNDC9, COX19, GPI, OR6C2, PFDN6, LILRA3, TAOK2, MPND, ADGRB1, ALG12, PHETA2, ACTA1, ELAPOR2, CHGB, B3GALT6, DFFA, MORN4, CRAT, CDK5R1, KRT78, RIC8A, CPNE2, CARNMT1, PRKN, MAST3,
MRPL55, UPF1, CDC37, LETM1, GRIN3A, AVPI1, IRX4, RAB15, ATP5PD, SMIM10L2A, ANKS1A, SPATA45, CBX6, CERS1, SOX10, OR2T1, IQSEC3, SLC7A3, SMARCC2, FAM184B, DNLZ, RARA, POU6F1, MUC1, GCSAM,
LOC100133091, DHRS13, COMMD9, PRAF2, KCNA6, RNF123, BRD2, DRP2, SGSH, LOC100133150, CCDC74A, IFITM10, JMJD7-PLA2G4B, FIZ1, ZNF648, AQP11, FEM1A, NISCH, FCN1, CHST6, PEMT, GBF1, LINC00623, PDZD7, LDHD,
CYP4F35P, PIGT, PLXDC1, TARS2, SLC4A9, DUSP22, NCSTN, DNAAF1, MAP6, SLC5A6, NINJ2, DHRS1, PPP1R13B, PVR, NXF5, WDR45B, BEX2, RASAL1, WNT10A, LOC441124, MAPT, DLEC1, ABAT, RGS9, RAPGEF3,
TRPV2, LINC03122, PTPRF, MED15, SMG9, CCDC74B, ZFHX2, HIP1, PSMC1, NRBP1, NDN, GOLGA3, TLE5, SIL1, CPNE5, SCUBE3, TUB, ABHD14A, KAT7, SCAMP3, BLMH, SPINK2, CLRN1, GABRG2, KHSRP,
DAGLA, BCKDK, LARP1, C16orf82, PLEKHH2, DHX58, QDPR, ALDOC, FCER2, OR5H6, ISYNA1, LMO1, TMEM145, TGOLN2, MRI1, LOC100126784, CCDC198, FOXK2, MAB21L3, ASPSCR1, MVB12B, JDP2, DKK4, PNMA8A, TRAPPC1,
SLC25A10, HPCAL4, ARL2, YWHAQ, NEDD8, SHISAL2A, MAP2K3, CT45A6, FAM219A, AWAT2, PXT1, SLC20A1, F8A1, ARMC7, IL18RAP, GRM8, PUSL1, HSD11B1, PIP5K1C, DPCD, GANC, TSPYL5, FNTB, SYNGR3, DNM1,
MEA1, LGI3, CALML3, CT45A1, TCF7L2, CX3CL1, AP2A2, LINC00689, HK1, TECPR1, GABARAPL1, EML2, LORICRIN, XRCC3, CCDC184, SLC43A2, CEACAM4, KIF17, CCL18, PHKG2, CRELD1, ARRDC1-AS1, ERP29, GRAMD2A, SMCO4,
NR2F6, BCO2, NACC1, MMP17, ZGPAT, PEDS1, FUBP3, GABARAPL3, SH3GLB2, CARMIL2, ZNF423, LIN7B, ADAP1, ZNF671, IQCE, CEP170B, SNX21, PPARGC1B, TRAF1, TNFSF12, LOC100128239, OLIG3, PSMB7, GALNT16, SEZ6L2,
CAMTA2, CYP1A1, VEGFB, CCDC120, KDM5C, TMEM259, CYSRT1, ALDH4A1, LOC100131170, UNC13A, FAM120A2P, PYY2, LINC00997, DPYSL5, UNC80, ALKBH6, LIMK1, TTTY7, TECPR2, UNCX, PGBDF, IQSEC3P3, EPHB2, DUSP26, WFDC5,
FAM120B, B3GNT3, AKIP1, NPB, DNAJC8, LMTK3, MROH8, ADAM29, RCE1, LOC100288911, EIF4G2, GCK, PITPNA, LRRC8A, LOC100132831, MAOB, BSCL2, PLD4, GCHFR, HCRTR1, TPI1, CMIP, LINC01116, FBXW12, TMEM233,
NTSR2, PRH1, CHCHD1, NUTM1, MVK, TMEM147, BGLAP, LOC100507530, EHD3, ZNF629, ARHGEF18, SCX, CRYBB2P1, YWHAB, NXF2, NANOS3, LKAAEAR1, GABRA3, GUCA1B, CKMT1A, LHPP, CHMP1A, PPP2R2D, DMBX1, CD300C,
NSUN5, PIN1P1, TIMM22, UTS2, GSTM1, WIZ, POMZP3, LHFPL4, FOXI2, CDH4, TMEM184C, PCED1B, CEACAM21, CDKN2D, LY6H, UBFD1, GOT1, CNTNAP1, C22orf23, MYH7B, KHK, PLEKHH1, PACSIN2, ABLIM3, ATP2A1,
ACAP1, TCEAL5, LOC644450, DCTN1, TSPYL4, TUBB7P, SLC9A7, PEG3, DPYS, RSPO4, MMP2, PLN, TUSC2, CAMK1G, CAMK2A, NEURL1, PTPN20, ARF1, CAMK2B, WASHC2A, SEMA4A, PPP1R3E, TMC4, MINAR2, PNCK,
FAAP20, MAGED2, CHCHD6, OXTR, RNFT2, CHD5, ENO2, SUMO3, BAIAP3, RAB11FIP1, ATP9B, MXD1, GRB10, LRRC37A17P, TERF2, VDAC2, NECTIN1, SPTB, DMRTC1, PFKP, JPH3, RABGGTA, SLC25A28, CCDC196, MOBP,
MAP1LC3A, BLCAP, TSPAN7, RIMS3, FKBP2, SH2B3, PYCR2, AMER1, CREB3L3, RPTOR, YPEL3, TCEAL2, SCARB1, RUNDC1, OPRM1, RPS6KA4, SPACA9, VGF, C11orf68, NPHP4, RAB26, MOAP1, GABRB2, GPR153, FTO,
MRPL28, ASPNAT, LINC00615, DHRS2, LOC728613, CHADL, PPP2R5B, FGD1, TMEM229B, HLA-K, PMS2P9, KCNAB2, YWHAH, TIAM1, SPIRE2, SESN2, GAK, ATP6V1F, GSTP1, LRRC46, OR13A1, USP27X, CCDC124, PNKD, RNF214,
PDK2, GRINA, JPH4, MESP1, ICAM1, THEM4, SLC2A11, SPACA5, NPHS2, LIMK2, CCL27, RPLP1, PHLDA3, FCGR3B, KCNJ11, SLC39A13, MATCAP1, HLA-DQB2, UBXN11, PDGFA, LY75, GPR155, KRT18P65, VAT1L, MBOAT7,
TTC9B, SMTNL1, IFNL2, IL17B, SIRT2, PCARE, FERD3L, PRTN3, LAMTOR4, BRINP3, C1orf198, RHBDL2, RNF167, MAN2B2, LOC253842, EMC1, SPTBN4, NMUR1, SIRAL2, RPS6KA1, TOM1, PDGFB, YWHAG, PEX14, STAT4,
GPR68, PSMD3, LIM2, CFAP90, TRAF7, SLC9A9, DENND2B, RASSF5, SNRPN, B3GNT7, OR8U3, TNNC2, CLPS, MOSPD3, MED12L, TPI1P2, ETS2, PIP5KL1, LOXL1, VTI1B, PITHD1, SERPINB9, DENND2A, COX6B2, SERPINB3,
POMT1, NPIPB5, RBFOX3, SCLY, RRBP1, SNHG11, GPR171, MED29, HTR1D, C12orf76, IFT122, KNDC1, SP5, LRRN2, MYDGF, NDUFB2-AS1, TUBB8, NEK7, TTC29, C1orf122, NOL3, NPIPB8, LURAP1, ZMYM3, PPFIA4,
PNMA8B, THEM6, FYN, MAEA, SIK3, TMEM163, ARHGAP1, PGP, DBNDD2, SPATA33, DMTN, RAB40C, IL17RA, RNF152, IKZF4, SGSM1, NPDC1, NHLRC1, ADAM8, LIN37, BNIPL, C11orf40, HOXB-AS3, TCF25, NEBL-AS1,
TSPAN4, KRT18, MAOA, CCDC107, CALB1, MRPS26, CNIH2, ST3GAL2, NPM2, MYADML2, IL1RN, R3HDM2, ATOX1, OTX2, ATP5F1E, TTBK1, DNAAF19, TRIM3, PAK6, UBE2Q1, ADAMTS19, ZFYVE27, TAGLN, MIR7-3HG, SLC4A2,
GABRR1, ENTREP3, LCE2B, ELFN1, APOBEC3A, STIP1, ASRGL1, SLC38A10, CHLSN, ALDOB, KCNC3, SLC12A1, MANBA, GRM4, SSUH2, C20orf204, MYOM1, HOMER2, PACS1, PFKL, IL2RB, CRYBB2, PTGER4P2-CDK2AP2P2, NENF, FAM8A1,
NCKAP5L, MYBPC2, PYCR1, EDF1, LCMT1, TBC1D2, PLA2G1B, TCAF2, MC4R, ABHD17AP4, LOC643797, MS4A14, GPR50-AS1, NOS2, SLC23A2, PMS2P1, LASP1, SCN3B, LOC51145, CIT, NEIL2, DDC, TMEM115, ELMO2, LOC730098,
LOC150519, NDUFS7, NPRL3, GNPTG, SMPD2, DEF8, TDH, ATG9A, CABP1, EPPK1, MATN1, ECE2, LRRC73, LINC01000, FZR1, ILF3-DT, INCA1, SCYL1, ACOT7, MIER2, CHST8, TDRD12, CALCB, MED24, NRXN2,
FHIT, SMCR5, CIDEC, SPOCK2, PIAS3, IFRD2, TRPC2, STX11, SULT1A2, DMBT1, HOOK2, BOK, GFRA2, CAMK2G, IGLL1, CYB561, LEFTY1, TMEM51, SNHG20, LYPD5, GATA3, HBQ1, RADIL, CCNB3, SLC27A5,
GDF15, IRF3, LOC100129935, MATK, KCNK3, RTP1, LGALS13, SYNDIG1L, ARHGAP4, SLC15A2, CRIP2, GPX4, USP22, HLA-A, BEX4, SLC60A1, LRRC56, PLIN5, CD3G, ENTPD6, ACOT8, REEP5, BEX5, NEK9, CERS3,
STXBP1, PCSK1, MAP1LC3B, CD320, SERHL2, SCAF1, ZNF575, CDR2, TMC8, KCNMB3, MAPK3, MOSMO, XK, DIAPH1, NR4A1, NDUFA8, DHDH, COLEC11, HS3ST3A1, ITGA8, ERG28, LINC01106, ANKRD13C-DT, SH2D4A, LINC03042,
SPATS2L, DHX34, ARHGAP10, RET, TAL1, ZNF771, SLC24A4, TF, ANKMY1, CLIP3, MRNIP, STAT5A, BIK, WDR1, OLFML2B, NKD2, OAZ1, STAR, SLC45A1, ZDHHC16, TP53BP1, CARINH, IMMT, ZNF106, APOD,
DGLUCY, STOX2, NSG1, HLA-G, FZD1, POFUT2, AP2S1, GOLGA2P11, EXOC3L2, GPR183, MYO7A, TMEM42, SCGB2A1, CORO6, FGF10, NPIPA5, LOC728743, ARHGAP26, CCR10, TWIST2, PLEKHA6, TMEM190, FAM131A, TRIM54, NDRG4,
RIN1, LILRB2, UBA1, FTH1, GPR162, GUK1, KRT18P55, NTNG2, ZNF787, HCFC1R1, ARC, ZBTB39, MNT, ZNF713, COG1, ICMT-DT, RGS6, MCHR1, DRC4, FAAH, RPS19BP1, VWA1, LRRC37A4P, FPR3, APEH,
TMEM91, PRDM15, BCL9L, OCM2, INPP5A, DSCR10, CEBPA, FADS3, FAM86B1, ZNF790, DNASE1, ASIC4, IPO9, CCK, PFN1, CGNL1, FBXO27, CCR7, EIF4E1B, NPHS1, BIN1, CDKN1C, BCL3, SUPT7L, SYT10,
KANK3, FLOT2, DUX4L15, PLEC, BDH1, KDELR1, CHST1, C19orf47, ID1, STK25, GOLGA2, PBX4, SQSTM1, REX1BD, ADCYAP1, OR14I1, SVOP, LOC284648, NPS, GDE1, OR8K1, SSH3, TMEM25, CFD, FAM185A,
PINK1, CPNE7, SNHG10, SEMA6A, EHMT1, SLC18A1, SLC7A8, SBF1, NDUFA13, SGSM2, CKMT1B, LOC494141, SMTNL2, GALNT17, UBC, ATP6V0A1, ERCC2, ROBO3, LOC729722, P4HB, FBXL14, GSTT2, PVT1, LOC100130938, HCCAT5,
PAQR7, TMEM63C, LRRIQ4, SNCB, LINGO3, GSC, ADARB2-AS1, AOC3, MAPK9, TRIM7, GIGYF2, PTGES2, LOC729603, WSCD2, FAT2, PRRG4, GNS, PCYT2, INPP5E, TBC1D24, CIMAP1C, MRAP, CFL1, SEC61A2, TLCD2,
SFTPC, LRRC47, ALOX5, CELF6, CSTPP1, NMNAT1, FASTK, RHBDL3, ERICH5, BMP8B, NEXN, MCF2L, LENG8, SEPTIN8, ATCAY, SPON1, TPPP, CLN8, GRIPAP1, FBXO7, HLA-DOB, SOD1, C19orf12, CYB5R3, PPIAL4A,
TSPAN33, PGAP6, GUCY2F, CHRNA6, ERI3, APOOL, PCDH11X, PI4K2A, USP4, CIDECP1, OR2T33, CC2D1A, SLC35E1, ISOC2, CAMKMT, SLC35H1, C11orf52, HEXIM1, PCDHGA12, ERC1, APOA1, CHST12, ACHE, CSDC2, DENND6B,
LOC388242, MYL6B, CAMK2N2, ARFIP2, SLC61A1, BEX1, ODF2, FAM167A, NBL1, CHMP2A, NHSL2, SCCPDH, NUDT8, ARHGDIG, ZNF70, KSR2, CDK16, ADAM32, DDX41, MMP10, SYAP1, KCNQ3, POLR2I, FUCA1, COL17A1,
STPG1, UROS, GLIS1, TARP, KHDC1, CBLN1, MYO1C, SPIN3, PABPC1L2A, PAQR4, TNNT1, LOC199882, SOX14, TRIM58, DNAJC5, SSU72P1, PRL, UAP1L1, SLC7A5, NOVA1, WNT4, KNCN, RUNX1-IT1, PON3, UQCC1,
ADARB2, CHST2, SHC2, RAB3D, SLC24A3, ALPK2, CD74, HSFX1, DNAH6, MRPS25, CYP2E1, BCAP31, BRD3OS, GADD45B, SV2A, ZNF785, PLPP4, GAL3ST1, RFPL1S, TPPP3, DSCAM, NHLH2, EFNB3, CRIM1, PITX2,
PRKCA, ANKRD55, LGALS14, TIMP2, BFSP2, ZMYND10, CRH, MICALL1, FAM47E, C5AR1, B3GAT3, AGRN, PSAP, HTR5A, SCG5, TMEM129, CNRIP1, IGSF22, SDF4, KCNIP1, OLFM1, XYLB, TEX261, RTBDN, PSD4,
MAU2, EIF3B, INAFM1, SEZ6L, MTNAP1, CYP19A1, ACO2, CTSA, PRRG3, SNORC, PITRM1, LOC100287015, MGAT5B, INSC, HCAR3, PVALB, BMX, FAM53C, TXNL4A, INSL3, ITPKC, SLC6A1, NDUFB9, ARHGEF9, SALL2,
TRIM38, NPIPA3, LPIN2, TRIM51, CDH22, DNAJC6, TRAF3IP2, COL8A1, DAPL1, CCL3L1, ZFP2, STOML1, ADPRHL1, RBP4, BNIP3, LOC729739, RCN3, CCDC3, COPRS, PCDHGC3, IL10RB-DT, SSU72, IFT27, OR2T8, MRPS34,
ZFHX4, STYK1, DIRAS2, FAM3A, WNT3, CDC42EP2, RAB6D, CENPT, IHH, MAD1L1, ANK2, CDYL2, SIDT1, KAT2A, STRA13, HHIPL2, MAGIX, NDUFAF1, FREM3, SNAP47, LOC442113, TSGA10, RFPL3, NDUFS8, PNPO,
ACSL5, MRPL38, EPHA8, C1orf220, SSX3, RHOF, FLJ31715, CARD19, HSD11B2, LINGO1, TCP10L3, SCARF1, PCDH17, SCPEP1, NECAB2, LOC729973, TMEM94, EPS8L1, KRT12, ZMYM6, KCNJ5, OLIG1, FTH1P20, NME7, ACOT12,
RALB, MLLT1, NAT8B, SELENOW, SLC29A1, GSG1L, ADAM22, PARP6, SND1, ACTC1, EID1, MARCHF2, ATP6V0D1, LOC100128174, PRSS50, ABCG1, SDC3, TMEM127, SH3BGRL3, LINC00926, RAB6B, PPM1N, IGSF21, PREPL, FAM216A,
MUC3B, COX7A1, UBL5, CIDEB, CFC1, RALGDS, SLC25A34, KCTD4, NSD2, WSCD1, SSNA1, FTHL17, CALM3, LINC00319, CLTA, CEBPD, PPP1R16A, TAFAZZIN, OSBPL2, STEAP1B, LOC284242, RAB7A, MTURN, HSD11B1L, SGTA,
ZP1, CDH15, POLR2L, CYP20A1, HAGH, LINC01558, RABAC1, HSH2D, GLB1, NDUFA1, ABCF1, PRDM11, PHLDA2, MTCP1, FZD5, CFAP144P1, LEF1, RABEP2, SPHAR, CEP72, SLC6A2, SAMD4B, TNFRSF17, SNCA, PPP2R2C,
ZNF853, ZNF317, FOSB, GNG8, NCALD, TPRG1L, FBXW5, ZDHHC11, HAGHL, SLC25A21-AS1, ROGDI, ZNF483, CLPP, LGALS16, TMEM11, CDRT15P3, KCTD8, PSMG1, MGAT4B, WASH3P, ZBTB45, KRTAP10-12, ADRM1, BPIFA3, MTMR12,
SPPL3, EPHB6, FBXO31, FARSB, MMACHC, HGSNAT, LINC02873, COPS6, CISD3, MRPS11, OIT3

Gene set: retroparafascicular area of thalamus
